Ogden syndrome
Homo sapiens, Orphanet rare diseases and associated genes

Ogden syndrome is a rare, genetic progeroid syndrome characterized by a variable phenotype including postnatal growth delay, severe global developmental delay, hypotonia, non-specific dysmorphic facies with aged appearance and cryptorchidism, as well as cardiac arrthymias and skeletal anomalies. Patients typically present with widely opened fontanels, mainly truncal hypotonia, a waddling gait with hypertonia of the extremities, small hands and feet, broad great toes, scoliosis and redundant skin with lack of subcutaneous fat.

Identifier: ORPHA:276432
Parent terms: is a Progeroid syndrome; is a Multiple congenital anomalies/dysmorphic syndrome-intellectual disability; is a Genetic multiple congenital anomalies/dysmorphic syndrome-intellectual disability; is a Genetic progeroid syndrome

Associated genes (1):
- NAA10 (N-alpha-acetyltransferase 10, NatA catalytic subunit): disease-causing germline mutation(s), PMID:21700266
